Organism: Homo sapiens
Source: Enrichr library DepMap WG CRISPR Screens Broad CellLines 2019
Set type: genes whose CRISPR knockout reduces the fitness of a cancer cell line
Resource: https://depmap.org/

Genes (353):
VPS72, HSPA8, PSMF1, LINC02875, UXS1, GPATCH1, H4C12, CEP152, ACSL3, OGFOD1, FDX2, ITGB5, TUFM, FBXW11, ODR4, CTAGE9, PIK3CA, NEMF, DIDO1, PFDN4, EHBP1L1, TAF6L, TLK2, CTC1, PITRM1,
MRPL51, C3orf38, CYFIP1, TRUB2, CENPL, UBE2S, CCDC85B, USP19, ARID2, PPP2R2A, DPH1, QTRT1, RPL13A, KRTAP10-9, NISCH, ARF1, RELA, EMC6, TM2D1, ASPM, TEFM, KRTDAP, CHRNG, MTG1, PPP6R3,
WBP1L, TEAD1, CFAP97D1, TRMT6, LRRC10B, GADD45GIP1, TRNP1, OST4, DOCK6, TFB1M, YPEL1, PCSK9, ARPC2, IPO5, CELA1, ALG12, PGPEP1, IDH3A, RIF1, ELMO2, MED24, NSMCE4A, QRICH1, VPS54, RHOA,
RPL22L1, TUBD1, EAF1, POLR1G, IMPDH1, H3C1, PLEKHN1, DPH2, FKBPL, GGNBP2, FBXO42, SERF2, TP63, CCP110, GOLGA6L10, PDCL, RAB10, GATB, MEAF6, CD2BP2, TUBB4B, SP2, FIS1, HJV, CTU1,
MRPL46, HRAS, H2BC10, RBM33, DPF2, GTPBP10, CDC42EP2, GPI, FLII, PNISR, NSD1, NAA30, CILP2, SYT15, CAND1, RNASEH1, PRP4K, STN1, KRTAP10-1, LIMS1, EPC2, PSME2, TRAF2, POLG, SUDS3,
NARS2, MSL1, CCDC137, KIF18B, COX19, RTN3, EIF4EBP1, C8orf33, EXOC2, KAT7, BRD2, ESRRA, H2AC18, PABIR1, CYP27B1, POLQ, TAF1A, RHPN1, ACTG1, CDK4, UBE2C, DMKN, CIZ1, FBXL18, PCNT,
RRAGA, LCN10, DPY30, C19orf67, ESPN, PPME1, DCPS, RASL10A, RRAD, UMPS, TMEM167A, SLC3A2, FTH1, NFATC2IP, PMM2, SUCO, SLMAP, WWTR1, MALSU1, WHAMM, RPUSD4, MTRNR2L1, MYCBP, NSUN4, ADAR,
COA3, CLK2, PIGH, ASF1B, TSSK3, TVP23C, WDR59, PEX14, TSSK6, ARHGEF7, MRPS17, REEP1, SAP130, PDCD6IP, HNRNPA1L2, CEP55, SEMA3F, DLG5, MED31, ABHD15, HNRNPUL2, AMD1, PITPNM1, STX4, REXO2,
NFIB, CRAMP1, HAPLN2, MRPL44, TXN2, CNP, JUND, BRD1, PKN2, RRP36, ZNF593, PRCC, CTDNEP1, TADA2B, CEBPB, ODAD1, ABT1, LAMTOR1, RPP25L, COP1, BECN1, TAF5L, TAF12, ZFR, H2BC15,
CRIPT, GON4L, TRIT1, SLF1, NDUFS3, FAM162B, SNRPA, SPDYC, ZNF133, SUPT20H, VPS37C, TBX21, JTB, GSC2, RCOR2, FBXL12, STXBP3, TM7SF2, RFFL, KIF20A, USP6, LYRM2, MED25, MRPL22, SSB,
OPA1, RPIA, CPAMD8, CDK12, CCDC51, RAC3, IL36A, SLC39A10, PGLS, DDX28, TIAL1, IQCN, NUDT22, COMMD8, RSAD1, BBLN, LLPH, FMO1, PARN, NPM3, ILK, NAGLU, UBE2O, ATXN7L3, TTF1,
UBIAD1, CLPS, YJEFN3, ACD, CTXN1, STRA13, XPOT, PCED1B, TSC22D2, DNAJB6, CASC3, HSPA13, CERCAM, SGPP1, GPAT2, SP1, LIN54, ZNF629, KIF2C, CCDC6, VPS45, H3C2, ATP23, H2BC3, MAPRE1,
PCNX3, H2BC18, DDX39B, SAMD4A, NPIPB5, ELOF1, RBX1, CKAP2L, RFC1, C16orf86, MRPL48, SLBP, TIPRL, PEX26, GATC, USP18, LCMT1, ELAVL1, BOLA2, TAPT1, MRPL24, MARK2, TP53BP1, RHOC, FUT2,
CCDC74B, TRIP12, YWHAZ, SLC35B2, LTBP3, DUOX2, MYD88, H2AC14, ZC3H4, DDA1, SLC22A25, NME6, COA5, DPH5, TADA1, WDR88, DPP7, SLC4A7, GTF3C3, CS, MTERF4, FZD5, SLC2A1, PEX6, WDR83OS,
WAPL, PRPF39, NUFIP1

Gene list: RCB1034
